response to wounding (GO:0009611)
Danio rerio, FishEnrichr library GO Biological Process GeneRIF Predicted zscore

Set type: genes predicted for the term from their co-expression with genes already linked to it

Genes (57):
- irf7 (interferon regulatory factor 7)
- optn (optineurin)
- casp8 (caspase 8, apoptosis-related cysteine peptidase)
- egr1 (early growth response 1)
- asic4a (acid sensing ion channel subunit family member 4a)
- fzd2 (frizzled class receptor 2)
- prex1 (phosphatidylinositol-3,4,5-trisphosphate-dependent Rac exchange factor 1)
- opn5 (opsin 5)
- snx5 (sorting nexin 5)
- atp6v1b2a (ATPase H+ transporting V1 subunit B2a)
- swap70b (switching B cell complex subunit SWAP70b)
- tspan36 (tetraspanin 36)
- cybb (cytochrome b-245 beta chain)
- cxcl11.1 (C-X-C motif chemokine ligand 11, tandem duplicate 1)
- irf8 (interferon regulatory factor 8)
- kctd12.2 (potassium channel tetramerization domain containing 12, tandem duplicate 2)
- inpp5d (inositol polyphosphate-5-phosphatase D)
- m6pr (mannose-6-phosphate receptor (cation dependent))
- ifng1r (interferon gamma related)
- grna (granulin a)
- enpp1 (ectonucleotide pyrophosphatase/phosphodiesterase 1)
- csf3a (colony stimulating factor 3 (granulocyte) a)
- spi1b (Spi-1 proto-oncogene b)
- cd2ap (CD2 associated protein)
- p2rx7 (purinergic receptor P2X, ligand-gated ion channel, 7)
- tlr1 (toll-like receptor 1)
- havcr1 (hepatitis A virus cellular receptor 1)
- plin6 (perilipin 6)
- lyn (LYN proto-oncogene, Src family tyrosine kinase)
- pnrc2 (proline-rich nuclear receptor coactivator 2)
- cd180 (CD180 molecule)
- ptpn6 (protein tyrosine phosphatase non-receptor type 6)
- tnfrsf1a (tumor necrosis factor receptor superfamily, member 1a)
- trpv1 (transient receptor potential cation channel, subfamily V, member 1)
- rgs2 (regulator of G protein signaling 2)
- olfm1b (olfactomedin 1b)
- syk (spleen tyrosine kinase)
- mafba (MAF bZIP transcription factor Ba)
- sting1 (stimulator of interferon response cGAMP interactor 1)
- abcc5 (ATP binding cassette subfamily C member 5)
- ifi30a (IFI30 lysosomal thiol reductase a)
- galr2b (galanin receptor 2b)
- aicda (activation induced cytidine deaminase)
- tmie (transmembrane inner ear)
- foxg1a (forkhead box G1a)
- mpeg1.1 (macrophage expressed 1, tandem duplicate 1)
- otpa (orthopedia homeobox a)
- tlr5a (toll-like receptor 5a)
- pmaip1 (phorbol-12-myristate-13-acetate-induced protein 1)
- valopa (vertebrate ancient long opsin a)
- entpd1 (ectonucleoside triphosphate diphosphohydrolase 1)
- slc7a7 (solute carrier family 7 member 7)
- mcamb (melanoma cell adhesion molecule b)
- il1b (interleukin 1, beta)
- xbp1 (X-box binding protein 1)
- ddit3 (DNA damage inducible transcript 3)
- tnfb (tumor necrosis factor b (TNF superfamily, member 2))
